Organism: Homo sapiens
Source: ChEA3 tissue library, liver
Content: genes co-expressed with the factor in samples of this tissue

Co-expressed genes (300):
RAX, LBX1, ADAMTS18, HOXA10, TINAGL1, APLN, AKAP12, MMRN1, CCDC140, BHLHE23, PAX3, OLIG2, HOXA11, CRIM1, LAMA4, UNCX, HOXA9, NKX6-1, TXNDC5, SNAPC1, EDN1, RPS20P31, EPAS1, GLCE, R3HDM2P1,
ADGRG6, HOXD8, SLC32A1, HOXD11, HSPD1P16, PLOD2, CH17-296N19.1, DNAH11, EPB41L3, DCHS1, CAV1, TNFRSF6B, VWF, NEUROG2, EGFL7, ACVRL1, HOXA6, MYOF, INSM1, SERPINB2, HOXD3, CNTNAP3, EPHA8, MECOM, CDCP1,
MMRN2, SHISA8, LOX, ARHGEF28, RP11-331F4.4, KLHL4, CD9, HOXA5, KBTBD11-OT1, MEGF6, RBM17P3, PCDH10, EFEMP1, PNMA2, RP11-460B17.1, MYCT1, RP11-298A10.2, PECAM1, MALL, EHD4, CRYBG3, PTTG1IP, KSR2, SLC7A11, RP11-216N14.10,
PROCR, ZDHHC13, BCAR1, SERPINE1, ELAPOR2, FLT1, EBF2, BMAL2, FHL2, PLXNA2, RP11-561N12.8, FAM43A, RGS5, RP11-460N11.2, CT476828.11, CT476828.22, DNAH8, TMEM158, SPACDR, ALDOAP1, ABCA3, ZNF355P, GALNT1, IRX4, PTX3,
UNC93B5, UPK3B, RPEP1, POU4F1, SERPINB5, RELL1, CNTNAP3B, HOXA7, ECSCR, GATA2, SASH1, CD59, CAVIN1, GDPD3, IGKV1OR-2, RP11-81M19.3, BMP6, SPINT2, BTBD10, EMCN, MCAM, VEGFC, SLC9A2, AFAP1, CYP26C1,
TRPC4, KCNAB1, CDH5, SULT2B1, GPI, HOXD13, EN2, MSLN, SMURF2, ANXA2, HOXB4, BCR, ADAM20P3, EEF1A1, DESI2, HOXD10, EMX1, PRSS23, SPOCK1, MICB, SLC35F2, NKX3-2, ULBP1, FLNB, BNIP3P4,
FDFT1, FXYD3, SLC9C2, GJB5, AP005901.1, CALCRL, ARHGAP24, DNAAF3, TUBB6, SLC6A14, ERAP2, PFKP, AACS, OR2BH1P, HCRTR1, RNF223, MESTP3, RAB8B, GRHL3, LGALS3BP, SNRK, ANKRD22, NTSR1, CEP55, PLXNA4,
RAB6D, RP11-452G18.2, HTR1B, UNC93B1, BMX, RPUSD1, ANXA1, CTNNAL1, HSPA8P8, UNC93B2, HYI, SLC6A6, SLFN11, MYH9, WSCD1, ADAM15, RIC1, TMEM54, AC079112.1, CCNY, SHE, CT83, CDC20P1, THBS1, MYO5A,
RPS12P26, RP1-99E18.2, NEFL, AGR3, AC092664.1, ADAM9, CKMT1A, SNX25, TMPRSS4, TMBIM1, CARD18, SLC17A7, ECE1, FGD5, METRNL, RP11-57K17.1, DLG1, CTC-320C6.1, RP5-979D14.1, HPCA, B3GNT5, HOXC12, KRT19, VWFP1, FBLIM1,
WRNIP1, TFF3, POLH, ALDOA, POFUT4, TNFRSF11A, TIE1, WDFY1, RP11-179D22.1, AQP12A, CARD6, SAE1, PTPN14, PTGFRN, NXN, RP11-169K16.8, SUPT4H1, PRKCG, UBE2SP2, GALNT15, RP11-301G23.1, CTD-2132H18.3, PAX7, ANXA3, NUDCD1,
SACK1E, RP11-278L15.7, PREP, HSPA8, NLGN1, CYP2S1, FAM107A, TAS2R42, ADCK2, XXYLT1, FOXC1, TSEN34, ANKRD2, GDE1, HHIP, HMX2, SRI, IGF2BP3, POGLUT3, CLSTN1, PTTG1, GLB1L2, AQP12B, SERPINB9, CKMT1B,
PREX2, VGLL2, HOXB7, PLCB3, FKBP14, AOC1, TIPE3, SLC35E4, TUBB8P11, SLC2A3P2, MPZL2, RPS11P5, PEDS1-UBE2V1, FABP5, WFDC13, CDC50A, CTD-2017D15.1, NFE2L3, PEDS1, PDCD2L, ARSJ, S100A6, CLDN4, RP11-79P5.3, RP11-364L4.1

Transcription factor: FEZF1 (FEZ family zinc finger 1)
